# ENMD-981693

Organism: Homo sapiens
Source: Probes & Drugs

Targets (30):
- FGFR3 (fibroblast growth factor receptor 3): cellular pActivity 6.4
- NEK9 (NIMA related kinase 9): biochemical pActivity 5.53
- STK16 (serine/threonine kinase 16): biochemical pActivity 6.15
- KDR (kinase insert domain receptor): inhibitor; biochemical pActivity 7.44
- ULK3 (unc-51 like kinase 3): biochemical pActivity 6.32
- PLK4 (polo like kinase 4): biochemical pActivity 6.89
- BMP2K (BMP2 inducible kinase): biochemical pActivity 5.83
- PTK2 (protein tyrosine kinase 2): inhibitor; biochemical pActivity 7.26
- ABL1 (ABL proto-oncogene 1, non-receptor tyrosine kinase): biochemical pActivity 6.81
- RET (ret proto-oncogene): biochemical pActivity 7.15
- TYK2 (tyrosine kinase 2): biochemical pActivity 5.92
- AURKB (aurora kinase B): biochemical pActivity 6.53
- FGFR1 (fibroblast growth factor receptor 1): biochemical pActivity 6.71
- SRC (SRC proto-oncogene, non-receptor tyrosine kinase): inhibitor; biochemical pActivity 7.7
- MAP4K5 (mitogen-activated protein kinase kinase kinase kinase 5): biochemical pActivity 5.42
- CSF1R (colony stimulating factor 1 receptor): biochemical pActivity 8.0; cellular pActivity 6.22
- CSNK2A2 (casein kinase 2 alpha 2): biochemical pActivity 5.36
- PDGFRA (platelet derived growth factor receptor alpha): inhibitor; biochemical pActivity 7.25
- SRPRA (SRP receptor subunit alpha): biochemical pActivity 8.1
- FYN (FYN proto-oncogene, Src family tyrosine kinase): biochemical pActivity 5.52
- PRKAG1 (protein kinase AMP-activated non-catalytic subunit gamma 1): biochemical pActivity 5.53
- AURKA (aurora kinase A): inhibitor; biochemical pActivity 7.85; drug target
- DDR2 (discoidin domain receptor tyrosine kinase 2): biochemical pActivity 5.47
- LCK (LCK proto-oncogene, Src family tyrosine kinase): biochemical pActivity 5.53
- TGFBR2 (transforming growth factor beta receptor 2): biochemical pActivity 5.63
- YES1 (YES proto-oncogene 1, Src family tyrosine kinase): biochemical pActivity 6.36
- FLT3 (fms related receptor tyrosine kinase 3): inhibitor; covalent; biochemical pActivity 8.52
- KIT (KIT proto-oncogene, receptor tyrosine kinase): biochemical pActivity 6.92
- DDR1 (discoidin domain receptor tyrosine kinase 1): biochemical pActivity 6.12
- NTRK1 (neurotrophic receptor tyrosine kinase 1): biochemical pActivity 6.69
